synaptic vesicle cycle
Homo sapiens, Harmonizome dataset GO Biological Process Annotations 2025

Link: http://amigo.geneontology.org/amigo/term/GO:0099504
Set type: biological process
Association: gene-biological process associations from curated gene annotations
Measurement: association by literature curation

Genes (46):
ATP6V1G2, DNAJC5, STX1A, SYN3, RAB5A, GIT1, CPLX2, SLC18A2, VAMP2, AP3S1, CDK5, SYNDIG1, AP3S2, CPLX4, SLC32A1, PCLO, RIMS1, RAB3A, NLGN1, BRSK1, SNAPIN, PIP5K1C, SLC17A8, ATP6V1G1, WNT3A,
AP3M2, GIT2, SNCA, SYN1, AP3D1, CPLX3, AP3B2, SYN2, OTOF, SLC17A7, WNT7A, CPLX1, SYT10, SYT7, NRXN1, PLD2, DNAJC6, CDH2, SNAP25, ATP6V1G3, SLC17A6
